ubiquinone binding
Danio rerio, Gene Ontology annotations

Binding to ubiquinone, a quinone derivative with a tail of isoprene units.

Identifier: GO:0048039
Synonyms: coenzyme Q binding
Parent terms: is a quinone binding
Aspect: molecular function
Evidence codes: IBA biological aspect of ancestor; IEA electronic annotation; ISS sequence or structural similarity

Genes annotated directly (7):
- coq10a (coenzyme Q10A): enables, IEA
- coq10b (coenzyme Q10B): enables, IEA
- mt-nd4 (NADH dehydrogenase 4, mitochondrial): enables, IBA
- sdhb (succinate dehydrogenase complex, subunit B, iron sulfur (Ip)): enables, ISS
- sdhda (succinate dehydrogenase complex, subunit D, integral membrane protein a): enables, ISS; IBA
- sdhdb (succinate dehydrogenase complex, subunit D, integral membrane protein b): enables, ISS; IBA
- si:ch73-141c7.1 (si:ch73-141c7.1): enables, IEA
